# ellipsoid body inner central domain

Organism: Drosophila melanogaster
Source: Alliance of Genome Resources curated wild-type expression

Concentric subdivision of the ellipsoid body that lies anteriorly in the inner part of the ellipsoid body (Renn et al., 1999; Lin et al., 2013; Omoto et al., 2018). It contains the arborizations of R3a, R3d and R3m ring neurons (Omoto et al., 2018).

Genes expressed here (3):
- 5-HT1B (5-hydroxytryptamine (serotonin) receptor 1B): (adult stage, in situ reporter) PMID:22361394
- 5-HT7 (5-hydroxytryptamine (serotonin) receptor 7): (adult stage, in situ reporter) PMID:22361394
- Gad1 (Glutamic acid decarboxylase 1): (adult stage, immunohistochemistry) PMID:22361394

Identifier: FBbt:00007553
Synonyms: EBic
Parent terms: is a ellipsoid body layer
